histone H3K4 dimethyltransferase activity
Arabidopsis thaliana, Gene Ontology annotations

Catalysis of the reaction: L-lysyl4-[histone H3] + 2 S-adenosyl-L-methionine = 2 H+ + N6,N6-dimethyl-L-lysyl4-[histone H3] + 2 S-adenosyl-L-homocysteine. This reaction is the successive addition of two methyl groups to the unmethylated lysine residue at position 4 of histone H3, producing histone H3K4me2.

Identifier: GO:0140946
Synonyms: histone H3K4 dimethylase activity; histone lysine N-dimethyltransferase activity (H3-K4 specific)
Parent terms: is a histone H3K4 methyltransferase activity
Aspect: molecular function
Evidence codes: IMP mutant phenotype

Genes annotated directly (1):
- ATX2 (trithorax-like protein 2): enables, IMP PMID:18375658
